ovary antral follicle
Mus musculus, Alliance of Genome Resources curated wild-type expression

Identifier: EMAPA:35625
Parent terms: is a ovary follicle
Child terms with annotated genes: ovary tertiary follicle (34); ovary mature follicle (25); follicle cell of antral follicle (18); oocyte of antral follicle (35)
Aspect: anatomical structure

Genes expressed here (23):
- Gtsf1 (gametocyte specific factor 1): (TS28, immunohistochemistry) PMID:18706558
- Padi6 (peptidyl arginine deiminase, type VI): (TS28, RNA in situ) PMID:20659469
- Bcl2l10 (Bcl2-like 10): (TS28, RNA in situ) PMID:19439730
- H2az1 (H2A.Z variant histone 1): (TS28, RT-PCR) PMID:28663368
- Nek7 (NIMA (never in mitosis gene a)-related expressed kinase 7): (TS28, RNA in situ) PMID:11744387
- Amh (anti-Mullerian hormone): (TS28, RNA in situ) PMID:1782869
- Khdc1b (KH domain containing 1B): (TS28, RNA in situ) PMID:20668163; (TS28, immunohistochemistry) PMID:20668163
- Ipo5 (importin 5): (TS28, immunohistochemistry) PMID:26399853
- Amhr2 (anti-Mullerian hormone type 2 receptor): (TS28, knock-in reporter) PMID:18213646
- Gata6 (GATA binding protein 6): (TS28, RNA in situ) PMID:9231805
- Kit (Kit proto-oncogene receptor tyrosine kinase): (TS28, RNA in situ) PMID:1699718
- Ptprv (protein tyrosine phosphatase receptor type V): (TS28, RNA in situ) PMID:8951793
- Nek6 (NIMA (never in mitosis gene a)-related expressed kinase 6): (TS28, RNA in situ) PMID:11744387
- Tdg (thymine DNA glycosylase): (TS28, RNA in situ) PMID:9794235
- Tspo (translocator protein): (TS28, immunohistochemistry) PMID:24040265
- Nr5a2 (nuclear receptor subfamily 5, group A, member 2): (TS28, RNA in situ) PMID:16003771
- Khdc1a (KH domain containing 1A): (TS28, immunohistochemistry) PMID:20668163; (TS28, RNA in situ) PMID:20668163
- Chdh (choline dehydrogenase): (TS28, RT-PCR) PMID:28663368
- Ppia (peptidylprolyl isomerase A): (TS28, RT-PCR) PMID:28663368
- Cyp19a1 (cytochrome P450, family 19, subfamily a, polypeptide 1): (TS28, RNA in situ) PMID:16003771
- Kpna3 (karyopherin subunit alpha 3): (TS28, immunohistochemistry) PMID:26399853
- Gata4 (GATA binding protein 4): (TS28, RNA in situ) PMID:9231805
- Zar1 (zygote arrest 1): (TS28, immunohistochemistry) PMID:12539046; (TS28, RNA in situ) PMID:12539046

Further genes annotated to more specific terms (60):
- Amfr (autocrine motility factor receptor)
- Arid3a (AT-rich interaction domain 3A)
- Aspm (abnormal spindle microtubule assembly)
- B4galt2 (UDP-Gal:betaGlcNAc beta 1,4- galactosyltransferase, polypeptide 2)
- Bbs7 (Bardet-Biedl syndrome 7)
- Bcas2 (BCAS2 pre-mRNA processing factor)
- Bcl2 (B cell leukemia/lymphoma 2)
- Bicc1 (BicC family RNA binding protein 1)
- Camta1 (calmodulin binding transcription activator 1)
- Casp3 (caspase 3)
- Cnih1 (cornichon family AMPA receptor auxiliary protein 1)
- Col6a1 (collagen, type VI, alpha 1)
- Cpt1b (carnitine palmitoyltransferase 1b, muscle)
- Ddx4 (DEAD box helicase 4)
- Dnmt1 (DNA methyltransferase 1)
- Elavl2 (ELAV like RNA binding protein 2)
- Folr1 (folate receptor alpha)
- Folr2 (folate receptor beta)
- Foxl2 (forkhead box L2)
- Gdf9 (growth differentiation factor 9)
- Ghr (growth hormone receptor)
- Hnrnpm (heterogeneous nuclear ribonucleoprotein M)
- Ihh (Indian hedgehog)
- Kpna1 (karyopherin subunit alpha 1)
- Kpna2 (karyopherin subunit alpha 2)
- Kpna6 (karyopherin subunit alpha 6)
- Lbx2 (ladybird homeobox 2)
- Ldhc (lactate dehydrogenase C)
- Lgr5 (leucine rich repeat containing G protein coupled receptor 5)
- Lrrc17 (leucine rich repeat containing 17)
- Mamld1 (mastermind-like domain containing 1)
- Mir155 (microRNA 155)
- Myh11 (myosin, heavy polypeptide 11, smooth muscle)
- Ncoa2 (nuclear receptor coactivator 2)
- Nlrp14 (NLR family, pyrin domain containing 14)
- Npm1 (nucleophosmin 1)
- Npm2 (nucleophosmin/nucleoplasmin 2)
- Npm3 (nucleoplasmin 3)
- Nr6a1 (nuclear receptor subfamily 6, group A, member 1)
- Pdcd10 (programmed cell death 10)
- Rab23 (RAB23, member RAS oncogene family)
- Ralgds (ral guanine nucleotide dissociation stimulator)
- Ric8a (RIC8 guanine nucleotide exchange factor A)
- Rif1 (replication timing regulatory factor 1)
- Rnf24 (ring finger protein 24)
- Sebox (SEBOX homeobox)
- Slc19a1 (solute carrier family 19 (folate transporter), member 1)
- Slc39a10 (solute carrier family 39 (zinc transporter), member 10)
- Smad2 (SMAD family member 2)
- Smchd1 (SMC hinge domain containing 1)
- Spag1 (sperm associated antigen 1)
- Sycp2l (synaptonemal complex protein 2-like)
- Tbp (TATA box binding protein)
- Tgfbr3 (transforming growth factor, beta receptor III)
- Unc5c (unc-5 netrin receptor C)
- Usp16 (ubiquitin specific peptidase 16)
- Usp9x (ubiquitin specific peptidase 9, X chromosome)
- Wt1 (WT1 transcription factor)
- Yap1 (yes-associated protein 1)
- Zfp69 (zinc finger protein 69)
